lymphoblast
Sus scrofa, TISSUES (Jensen lab), knowledge channel; confidence from 1 to 5

Often referred to as a blast cell. Unlike other usages of the suffix -blast a lymphoblast is a further differentiation of a lymphocyte, T- or B-, occasioned by an antigenic stimulus. The lymphoblast usually develops by enlargement of a lymphocyte, active re-entry to the S phase of the cell cycle, mitogenesis and production of much m-RNA and ribosomes.

Identifier: BTO:0000772
Parent terms: is a lymphocyte
Aspect: BrendaTissueOBO

Genes annotated directly (1):
- IL12RB2 (interleukin 12 receptor subunit beta 2): confidence 4, UniProtKB-RC
